enteric nervous system development (GO:0048484)
Danio rerio, FishEnrichr library GO Biological Process 2018

Set type: genes annotated to a Gene Ontology biological process

Genes (27):
- sox8b (SRY-box transcription factor 8b)
- rad21a (RAD21 cohesin complex component a)
- kifbp (kinesin family binding protein)
- elp1 (elongator acetyltransferase complex subunit 1)
- foxd3 (forkhead box D3)
- med24 (mediator complex subunit 24)
- dennd3b (DENN domain containing 3b)
- mapk10 (mitogen-activated protein kinase 10)
- phactr4b (phosphatase and actin regulator 4b)
- sema3d (sema domain, immunoglobulin domain (Ig), short basic domain, secreted, (semaphorin) 3D)
- phox2bb (paired like homeobox 2Bb)
- sema3c (sema domain, immunoglobulin domain (Ig), short basic domain, secreted, (semaphorin) 3C)
- gfra2a (GDNF family receptor alpha 2a)
- nup98 (nucleoporin 98 and 96 precursor)
- gfra1a (gdnf family receptor alpha 1a)
- gdnfa (glial cell derived neurotrophic factor a)
- sox8a (SRY-box transcription factor 8a)
- chd8 (chromodomain helicase DNA binding protein 8)
- dennd3a (DENN domain containing 3a)
- meis3 (myeloid ecotropic viral integration site 3)
- pax3a (paired box 3a)
- ncln (nicalin)
- tbata (thymus, brain and testes associated)
- ret (ret proto-oncogene receptor tyrosine kinase)
- phactr4a (phosphatase and actin regulator 4a)
- gfra1b (gdnf family receptor alpha 1b)
- sox10 (SRY-box transcription factor 10)
